CDC5L
Homo sapiens, miEAA, NPInter mature

microRNAs (56):
- hsa-miR-101-3p
- hsa-miR-103a-2-5p
- hsa-miR-107
- hsa-miR-126-3p
- hsa-miR-130b-3p
- hsa-miR-1323
- hsa-miR-15a-3p
- hsa-miR-15b-3p
- hsa-miR-16-1-3p
- hsa-miR-181a-3p
- hsa-miR-181b-5p
- hsa-miR-181c-3p
- hsa-miR-181d-5p
- hsa-miR-1914-3p
- hsa-miR-195-3p
- hsa-miR-1972
- hsa-miR-2052
- hsa-miR-221-3p
- hsa-miR-222-3p
- hsa-miR-27a-3p
- hsa-miR-27b-3p
- hsa-miR-3065-3p
- hsa-miR-3119
- hsa-miR-3140-3p
- hsa-miR-3142
- hsa-miR-3145-3p
- hsa-miR-3188
- hsa-miR-335-3p
- hsa-miR-34b-3p
- hsa-miR-421
- hsa-miR-424-3p
- hsa-miR-4262
- hsa-miR-4272
- hsa-miR-4328
- hsa-miR-449c-3p
- hsa-miR-491-3p
- hsa-miR-497-3p
- hsa-miR-498-5p
- hsa-miR-500a-3p
- hsa-miR-505-3p
- hsa-miR-513a-3p
- hsa-miR-525-3p
- hsa-miR-542-3p
- hsa-miR-548a-3p
- hsa-miR-548e-3p
- hsa-miR-548f-3p
- hsa-miR-548g-3p
- hsa-miR-548o-3p
- hsa-miR-548s
- hsa-miR-548x-3p
- hsa-miR-590-3p
- hsa-miR-645
- hsa-miR-758-3p
- hsa-miR-885-3p
- hsa-miR-935
- hsa-miR-940
